Organism: Gallus gallus
Source: Gene Ontology annotations
Aspect: biological process
Evidence codes: IBA biological aspect of ancestor; IEA electronic annotation

Genes annotated directly (5):
- FUT4 (fucosyltransferase 4): involved in, IEA
- ST8SIA6 (ST8 alpha-N-acetyl-neuraminide alpha-2,8-sialyltransferase 6): involved in, IBA; IEA
- GLA (galactosidase alpha): involved in, IBA; IEA
- ST6GAL2 (ST6 beta-galactoside alpha-2,6-sialyltransferase 2): involved in, IEA
- MOGS (mannosyl-oligosaccharide glucosidase): involved in, IEA

Genes annotated directly: involved in, IBA (7):
ST6GALNAC4 ST6GALNAC6 ST8SIA3L NAGA ST8SIA1 ST8SIA3 ST6GALNAC5

Further genes annotated to more specific terms (14):
ST3GAL4 NEU2 NEU3 MAN2B2 MAN2C1 B3GALNT1 NEU4 CTBS LCT B4GALT1 ST3GAL2 B3GALT1 ST6GALNAC1 MGAT2

GO term: oligosaccharide metabolic process
The chemical reactions and pathways involving oligosaccharides, molecules with between two and (about) 20 monosaccharide residues connected by glycosidic linkages.
Identifier: GO:0009311
Synonyms: oligosaccharide metabolism
Parent terms: is a carbohydrate metabolic process
Child terms with annotated genes: disaccharide metabolic process (1); oligosaccharide biosynthetic process (7); oligosaccharide catabolic process (7)
